GO term: L-methionine salvage
Species: Pseudomonas aeruginosa PAO1
Database: Gene Ontology annotations
Description: Any process that generates L-methionine from derivatives of it, without de novo synthesis.
Identifier: GO:0071267
Parent terms: is a amino acid salvage; is a L-methionine biosynthetic process
Aspect: biological process
Evidence codes: IEA electronic annotation

Genes annotated directly (2):
- metE (5-methyltetrahydropteroyltriglutamate--homocysteine methyltransferase): involved in, IEA
- metH (B12-dependent methionine synthase): involved in, IEA
